Arthritis (part 1 of 2)
Homo sapiens, Harmonizome dataset DISEASES Text-mining Gene-Disease Association Evidence Scores 2025

Arthritis (from Greek arthro-, joint + -itis, inflammation; plural: arthritides) is a form of joint disorder that involves inflammation of one or more joints. (Experimental Factor Ontology, EFO_0005856)

Set type: disease
Association: gene-disease associations from automated text-mining of biomedical literature
Measurement: association by text-mining

Genes (4888):
IL1B, TNF, IL6, IL17A, CRP, ACAN, IFNG, CD4, IL10, IL1A, MMP13, MMP3, TNFSF11, TGFB1, IL4, CXCL8, CD8A, ADAMTS5, IL2, TLR4, PTGS2, CCL2, IL18, ALB, FOXP3,
PRTN3, HLA-DRB1, COL2A1, CSF2, STAT3, MMP9, NLRP3, IL22, ADAMTS4, CASP1, NFKB1, AKT1, INS, MMP1, COMP, TLR2, IL13, GAPDH, ADAMTS3, TNFRSF11B, PTPRC, ICAM1, ITGAM, CD28, ACP5,
NFKBIA, RUNX2, JAK1, SOX9, CD86, CXCL10, ACTB, PTPN22, CD80, BGLAP, TNFSF13B, CD19, FCGR3A, IFNA1, PIK3CD, CCL5, TNFRSF1A, PIK3CG, PRG4, CTLA4, CD40, FCGR3B, PIK3CB, IL17F, IL1RN,
MYD88, CTSK, CCL3, IL5, TNFRSF10A, PIK3CA, JUN, VCAM1, XDH, PADI4, IL1R1, MPO, FN1, PXDN, PXDNL, MTOR, STAT1, JAK2, SLC2A9, IFNB1, NFATC1, CXCL1, IL15, CASP3, TLR9,
IGF1, CD44, BMP2, ITGAX, IL6R, CD40LG, JAK3, TRAF6, GPT, TIMP1, LEP, TBX21, IL33, SLC22A12, PPARG, IL7, AGBL2, TLR7, CSF1, BCL2, ACE, FGF2, FOS, TYK2, CCR6,
MMP2, IL23R, TAC1, CD68, CCRL2, CTNNB1, THY1, CCR2, CSF3, CXCL12, IL17RA, MAPK3, SPP1, GDF5, MEFV, CXCR3, HMOX1, HIF1A, CCL4, NGF, SELL, CCL20, TRPV1, TLR3, HLA-B,
NOD2, ADIPOQ, CCR5, COL10A1, CXCL9, STAT4, TNFAIP3, PTH, CXCR5, TRIM21, CCR7, C3, CD27, NT5E, TP53, HMGB1, CXCR4, CD69, SIRT1, SYK, SELE, SOST, IDO1, CD34, TNFRSF1B,
ELANE, IL9, ENG, SRC, FCGR2B, CXCL13, FCGR2A, ANXA5, TGFB3, COL1A1, IL7R, IRAK1, IKBKB, EGF, IL23A, PECAM1, CCK, IFIH1, CTSS, FGF18, CD274, ICOS, FASLG, APOE, POMC,
SP7, DKK1, IL2RA, ATP4A, ATP12A, KNG1, MMP8, NLRC4, PRF1, LTA, FGF7, MRC1, NOS2, RETNLB, IRF5, AGT, RETN, TNFRSF25, CD163, SMAD3, CX3CR1, CD276, FCGR1A, RELA, CXCL2,
STAT5B, CHUK, BAX, SOCS3, PADI2, MIF, ACE2, CXCR2, AIM2, IL3, GPX3, GZMB, REL, GPX2, ESR1, FGF9, GSDMD, GPX7, ADAM17, GPX6, GPX5, GPX8, SELP, FGF5, HLA-DQA1,
FGF10, FGF4, FGF16, FGF6, STAT5A, FGF20, NFE2L2, FGF17, FGF8, IRF3, MAPK8, REN, FGF22, IDO2, FGF3, OSM, PDE4A, CX3CL1, IL11, F3, CASP8, ABCG2, CAMP, GATA3, PTGS1,
CD38, PLG, LOX, RORC, SAA1, STAT6, BMP7, ELN, BDNF, PIK3C3, SMAD2, C5AR1, HLA-C, NLRP1, MAF, CCR1, MOG, S100A12, ALOX5, NCAM1, AGER, PTGES, CYBB, HP, HSPD1,
CXCL5, TLR1, CHI3L1, DCN, ITGB2, CCL11, CREB1, TNFAIP6, CYCS, LTF, MYC, CSF1R, BGN, CTSG, HPRT1, AHR, TRAF1, TLR5, VWF, ARG1, SAA2, B2M, CKM, CCL21, BTK,
EGFR, TLR8, CD5, ITGB1, IRF4, CXCL11, ALPL, ZAP70, PDCD1, CKB, ENO1, CKMT2, MAPK14, CKMT1B, IFNA2, CTSB, CCL19, IL37, NAMPT, ERVW-1, CCN2, DHODH, SERPINA1, HSPA4, APOA1,
SOCS1, IHH, CR2, TIMP2, CD1D, IRF1, HLA-A, DCSTAMP, SDC1, NR3C1, HLA-DQB1, TRPA1, SSB, SCARB1, SERPINE1, TNFRSF13C, ITGAL, AOC3, PSTPIP1, RELB, LCK, C4A, IRF7, BECN1, GSK3B,
DHFR, SNRNP70, KDR, IBSP, BCL2L1, HDAC9, CYP3A4, MMP12, FMOD, IFNAR1, ENTPD1, NOS3, IRAK4, SLC22A11, CD36, DPP4, RAG1, BCL6, APOB, NCF1, HGF, MBP, IL1RAP, ERV3-1, ERVFRD-1,
EPO, FGF13, FAS, SLC17A1, IL26, RHOA, MMP14, SCARB2, AGBL3, CASP9, F2, HMGCR, CLEC7A, HSP90AA1, FOXO1, TNFRSF13B, TXN, TFRC, PTGER4, IFNA17, PLA2G2A, CCL7, PPARA, DHFR2, H3-4,
H3C12, COL1A2, CCL8, H3-5, H3C13, ITGAE, IL36RN, H3-3B, FOXO3, PPIG, IL21R, MMP7, RIPK1, PRKACA, PRKACB, PYCARD, PRKACG, ASPN, GLB1, EIF2AK3, GPT2, PTEN, CCL17, KLRB1, EDN1,
HSP90AB1, IL17RC, GPI, ACKR2, ERAP1, FPR2, FLG, CD83, BCR, MYH14, FLG2, IL32, LOC102723996, KEAP1, ANXA1, LCN2, CD55, CCL22, PTHLH, CGAS, COL9A1, CD63, TGFB2, IL19, APP,
IL17C, IL6ST, CXCR1, IL10RA, TSLP, BMP4, TIMP3, KIT, S100A9, CD9, CCND1, IL36R, IL18BP, KITLG, CCR3, IL18R1, CD1C, GCG, TREM1, IFNA4, IL12RB1, IL38, IL25, LY96, HLA-DQA2,
PRDM1, LGALS3, IL12RB2, WNT5A, MAPK11, TNFRSF4, IFNA5, IRF8, FCGRT, DUSP1, IFNA6, IL1R2, IFNA13, KLRK1, LRP5, VTN, IFNA10, IFNA8, IFNA21, CD209, IFNA14, LTB4R, IFNA7, IFNA16, PPARGC1A,
CISH, TRPV4, IKBKG, BMP6, CDH11, SPI1, FCER1G, TNFRSF18, A2M, TNFSF4, NOD1, ADA, DNAH8, ATG5, ICOSLG, FFAR2, PF4, IL4R, CD2, LDLR, LYN, THBS1, RO60, CALM3, AIF1,
OSCAR, FRZB, SPARC, MAPK12, MAPK1, TBK1, MAPK13, IL2RB, ERBB2, HSPA5, HAMP, TNIP1, PTX3, MMP10, CDKN2A, PTPN2, EPAS1, TNFSF15, RAG2, PCNA, MBL2, SOX5, IL17B, MX1, HLA-DPB1,
TLR6, NFKB2, H2BC21, ORM1, CD81, HAVCR2, STAT2, TNFSF10, CDH1, LIF, TG, C4B, P2RX7, TYROBP, CTSL, ZFP36, MUC1, CALCR, CRH, PLAU, RARRES2, TGFBR1, LTB, VIP, CALML5,
IL33R, ORM2, CD22, PLCG2, CALML4, NTRK1, FURIN, CALML3, PLA2G10, CXCL16, CALML6, TRAF3, TGFBR2, FCRL3, ADAM10, PRL, RUNX1, CYP2C9, LAG3, IL16, CILP, CD74, TNFRSF11A, B3GAT1, C1S,
PTPN11, AIRE, OCLN, PDCD1LG2, CEBPB, AAK1, IL22RA1, FLT1, ATF3, DNMT1, PLA2G4A, MSTN, PPBP, IL24, NOX4, TNFRSF10B, NQO1, TJP1, TNFSF12, SLC22A8, NPY, BATF, EIF2AK2, NELFCD, IL10RB,
BSG, ANKH, NOTCH1, RPS6KB1, TPO, HLA-G, TBL1X, THBD, TGM2, CDC42, EGR1, ALCAM, FOLR2, GSR, COL11A1, GHRL, NLRP12, TOR1A, IKBKE, HSPG2, SLC17A3, SMAD7, ALOX15, SAA4, SLC2A1,
CD24, TIRAP, UMOD, COL3A1, ADORA3, CCR9, NPPB, IL21, COL9A2, INSR, XIAP, POSTN, DNTT, IL34, WNT3A, FUT4, OPRM1, TGFA, APOH, ADRB2, ISG15, RIPK3, IL17D, EP300, MAP2K1,
CDH5, TRAF3IP2, ITGA4, FADD, HDAC1, LTBR, C1R, CTRL, HPX, SPHK1, ABCA1, ANGPT1, PARP1, MLKL, ACHE, MME, SMAD4, IFNL1, KCNA3, XBP1, TNFRSF9, SOX6, NEK7, NFATC2, LOC102723407,
FGF23, ACR, ESR2, IFNGR1, CCL18, SOD2, TXNIP, CD52, TRADD, CXCL3, SELPLG, BCL2L11, NR4A1, LGALS9, TMPRSS2, NRP1, ITGA2, EXOSC10, MCL1, TTR, GZMA, IGF1R, CYP2D6, IL31, MAVS,
BLK, FYN, GPX4, ARRB2, SLC2A4, ITIH4, TEK, OLR1, CA2, CD79A, ATG7, SIGLEC1, CARD9, LAMP1, ULK1, PADI3, ADAMTS7, C3AR1, NGFR, SIRT3, MAP3K7, SERPING1, MERTK, CARD14, CD47,
ARG2, COL11A2, ATG16L1, MVK, IL18RAP, FSTL1, PANX1, SLC22A4, CFP, HLA-DRA, ITGB3, HDAC4, SP9, MTHFR, MATN1, CXCR6, CD200, DEFB4A, CLU, ADORA2A, CTRB1, ITGAV, COL18A1, EDNRA, IRS1,
PLAT, CTRB2, VEGFC, CDKN1A, FPR1, PIK3C2A, CIITA, PSMB8, SLAMF1, ETS1, GRN, FABP4, MAP1LC3B, AICDA, PKM, IL2RG, CST3, CALR, HBEGF, PON1, TACR1, HAS2, KLF4, CYP1A2, PTK2,
SCN10A, IL27RA, HSPB3, S1PR1, MADCAM1, CD70, IFI44L, CD59, POTEF, SLC22A6, CEACAM8, ACRV1, IFIT1, VAV1, CCL13, ARRB1, DICER1, GFAP, KLRD1, CMA1, CXCL6, CD247, ABCB1, ALPI, CTSD,
MAP2K3, TREM2, SLC40A1, BIRC5, ITGA2B, FGF1, IL20RA, PPARD, CARD8, MORC3, SLCO6A1, SPN, NLRP6, RIPK2, MGAM, LEPR, GJA1, PGF, HFE, SCN9A, IGFBP3, CREM, MAPKAPK2, PDGFRB, SQSTM1,
SNCA, CAV1, CFLAR, TAB2, SH2D3A, SST, MCAM, TIGIT, ERN1, GAD2, CD33, GC, PDPN, ATM, VCAN, MAOB, CD1B, SEMA3D, SI, ATP6V0D2, TRIM33, ENPP2, CD58, NOG, CYP27B1,
CD3E, ANPEP, SAA2-SAA4, IL3RA, CMKLR1, HDAC2, CP, COL9A3, MAOA, TNFRSF8, TSC22D3, ASIC3, H2AC18, DNMT3A, NFAT5, CYP2C19, AGTR1, LMNB1, H2AC20, ATIC, MATN3, LPL, SIRT6, PLCG1, ALPG,
PCSK9, CHIT1, RUNX3, CD226, HDAC3, PADI6, AREG, ANGPT2, WNT16, TLR10, BANK1, DUSP5, HLA-E, S100A8, SEMA3A, MB, HLA-DPA1, NCF2, NFKBIZ, SOD1, PIEZO1, S100A4, TSPO, CCL1, LUM,
GUSB, PTGER3, CSK, IFNAR2, KLRC1, C5, NOS1, CR1, ENPP1, WNT1, MAPK9, BTNL2, BACH2, TNFRSF14, ALPP, CLEC4C, CYP19A1, TIMP4, IRF9, ITK, RSAD2, MUC5B, LACC1, MMUT, ACKR4,
SREBF1, P2RX3, FBXO32, LYVE1, CD6, PRKCA, SH2B3, LGALS9C, HNF4A, TSHR, DMP1, NFKBIB, CCL25, ATF6, DDR2, EOMES, CD46, F8, IL17RE, TSG101, MGP, CDK2, GDF15, CCN1, NCR1,
SDC4, S100A7, NCF4, CCL24, MAP3K5, ALDH7A1, GRK2, CFH, CFB, LGALS9B, CEBPA, SDHC, INPP5D, HLA-DRB5, OGA, ABL1, ANXA8, LTA4H, BCHE, PTH1R, CDH2, CD1E, CDH17, PFKFB3, GNLY,
RAC2, FAAH, KAT2B, CD1A, ANK1, NR1I2, TH, NOX1, JAG1, STUB1, IGF2, MYOM2, FFAR3, LRP1, HLA-DMA, IL15RA, LCP2, SLC19A1, LEF1, CCN4, SIRPA, CCN6, PPIA, CYBA, ATP7A,
XPR1, CTSC, KLRG1, MDM2, CHIA, LY75-CD302, PSMB9, TYR, LY75, ICAM3, TNMD, SOX2, DUOX1, GDNF, MRAP, BRAF, IRAK2, GSN, IFI16, OCSTAMP, IRAK3, SLC5A2, ANKRD55, HRH2, POU5F1,
BIRC2, SLC39A8, THPO, GSDMA, FLT3, SPHK2, KL, P2RX4, AGO2, EZH2, AMY2A, IFNGR2, G6PD, AMY1B, GP6, ANXA2, ELAVL1, IFNL2, TPH1, S100B, CASP5, PI3, CCR10, FBN1, SIGIRR,
IFIT3, FLT3LG, CLEC4E, SLC11A1, SFTPD, PHEX, KDM6B, SLC16A9, IL17RB, ADAM12, PTK2B, HCAR2, PDGFRA, FGFR1, IFI44, ICAM2, LTB4R2, GRB2, YWHAH, SERPINA3, FTO, HSH2D, IL20RB, KLF2, SRY,
TNFRSF17, CCL27, TRAF5, ERAP2, OAS1, HAPLN1, EPRS1, MYOD1, RORA, MAP2K6, PDZK1, PRKCQ, CD200R1, HDAC6, ADAMTS12, H6PD, KRAS, UNC13D, MAPT, AXL, VCL, AMBP, TXNRD1, PLAUR, TNFRSF12A,
PTGER1, PINK1, NR1H4, GAS6, TPMT, ADAMTS9, HARS1, C5AR2, CYP24A1, ACKR1, IL36A, FGF21, FUT2, NANOG, SERPINH1, CYP1A1, DKK2, FLT4, WNT10B, FOXO4, PF4V1, BACE1, COMT, RBP3, ABCG1,
ALOX5AP, FCAR, TMC6, TNFRSF6B, NKRF, H4C6, DNASE1L3, TAB1, ITLN1, IGFBP5, SIRT2, LRP6, FST, FCN1, SP1, GZMK, IRGM, NFE2, TBP, SUCNR1, IKZF1, DUOX2, CFTR, DROSHA, CCL23,
DHX58, FBL, IL27, AHSG, XCL1, TAGAP, TET2, TRPM8, PTPN1, SNAI1, AMY2B, ADIPOR1, VEGFD, HSPB1, HSPA1B, HSP90B1, TYRP1, STING1, UCHL1, FGFR3, FCRL4, DNASE1, SLC22A13, SFRP1, PGLYRP1,
SH2D3C, UCP1, CASP7, DDIT3, BTLA, TIMD4, LILRB2, CDK4, SERPINC1, SHPK, PDYN, FOSL2, SHBG, FFAR4, FOSL1, ATF4, NR1D1, FNDC5, PRSS57, SH2D1A, NR4A2, SHH, FAP, PRKCD, COL5A1,
AR, LDHA, F2R, GLP1R, CLEC16A, SMAD5, TYRO3, MS4A1, KIR3DL1, ADAMTS13, WAS, DNMT3B, ARNT, CCL3L1, OXT, TRPV2, IL36G, SEMA4D, CD84, BMP1, TERT, GLI1, ITGA1, CYLD, SGK1,
CANX, CADM1, ATG12, LMNA, LILRB1, CHAD, CYP27A1, SLC22A9, CASR, BRD4, FOLR1, KLK3, GPR55, LRBA, CENPB, MUSK, ADAMTS2, HARS2, OGN, RC3H1, CFD, CNR1, PCSK5, RBPJ, PLEK,
ZC3H12A, HSPE1, NFKBIE, ADAMTS1, MALT1, CNTF, MAP3K8, LRG1, APCS, CLDN1, HAS1, SCIN, MEF2C, P2RY2, PTS, MT1E, NFIL3, CLEC4A, TRAF2, PRELP, JUND, OAS2, APAF1, H4C7, COL6A1,
PLA2R1, REG3G, CD48, TNFSF8, HSPB2, TFAM, CYP2E1, HSPA8, AMPD1, GREM1, MAP1A, TCF7, BLNK, LCE3C, PLA2G2D, MAFB, BIRC3, NAIP, IFI27, TNFSF18, HTRA1, MEPE, NCR2, IKZF3, IFNLR1,
CEBPD, PAX5, IL36B, DIABLO, PDGFB, KAT2A, SERPINF2, DUSP12, RPTOR, FAM167A, FOSB, CDK1, PIEZO2, MICB, SLCO1B1, DEFB103A, BMPR2, THBS2, FTH1, ACOD1, P2RY12, RAB27A, IZUMO1R, BPI, LCE3B,
TLN1, SLPI, PXN, S1PR2, CLDN7, NTAN1, SH3BP2, GPR32, BCL3, HSD11B1, MMP16, TNFSF13, SLC7A11, TNFSF14, PNLIP, UBASH3A, ANGPTL4, CD93, IAPP, ITGA5, RBFOX3, AKR1B1, NR3C2, CNR2, BCL10,
DLX5, CD244, NR0B2, CLEC6A, PYY, S1PR3, KCNN4, UBE2L3, CRHR1, PTGES2, PNP, FOLR3, PROM1, BST2, P2RX2, G6PC2, LBP, CBS, DEFB4B, MMP15, EMCN, NES, CEACAM5, TYMS, ABCC4,
NOTCH2, VIPR1, CCR8, CCNL2, ALK, SAG, ADIPOR2, CD3D, MASP1, DSG1, PIGR, CD79B, C1QA, PGR, MET, F9, MYOG, LPAR1, HSD11B2, VEGFB, PTGDR2, GSDMB, ROCK1, VIM, CHI3L2,
TNFSF9, CLEC5A, CD7, CSF3R, METTL3, EGR2, IFNK, JCHAIN, IFI6, LIPN, GDF2, PRR4, KCNH2, AXIN1, F7, NAALADL1, IL13RA1, PLEK2, SMAD6, YY1, VSIG4, KIR2DL1, S1PR5, PRKG1, CTF1,
AZU1, PER2, ST6GAL1, CETP, RHO, SERPINB1, KCNN3, SAMHD1, DLL4, EPHX2, CD207, CDK6, COL17A1, RABIF, CCL26, GP1BA, IFIT2, SERPINA6, SERPINF1, NTN1, GOT2, FLNA, KLKB1, NFKBIL1, WNT5B,
C1QB, MASP2, GATA1, CREBBP, NCR3, OMD, PSORS1C1, TLN2, APOC3, UNC93B1, CD72, FKBP5, FCN2, ZFP36L1, CASP4, CLDN5, APLN, HYAL1, HPGD, WNT4, SERPINB2, CLEC1B, GNAQ, GSTM1, UCP2,
LAP3, ACVR1, XCR1, HOXD13, P2RX1, PSMA7, DNASE2, DSG3, CFL1, SOD3, HAVCR1, MMP24, SLC30A8, CDR2, THBS4, MMP28, AKT2, TNNI3, PGK1, MFGE8, OSMR, IFNL3, ADA2, HNRNPC, CYP2R1,
CA1, GYPA, HYAL2, HRH4, AFF3, GADD45B, ADAMTS14, GPR65, CTCF, MAP2K4, ADM, CYP2C8, SLC30A10, TCHP, BNIP3, HCK, KIR3DL2, TANK, ADAD1, TRIM63, CYP2B6, AVP, MITF, HMMR, GNRH1,
ADAMTSL5, SLC6A4, CLEC10A, CNMD, PLA2G7, RHBDF2, BMP5, STK11, TCF3, EIF2S1, EFNB2, HNF1B, LRP2, TNFRSF21, CRTAC1, NPPA, IL17RD, GCLC, AWAT2, STIM1, S100A1, HRH1, NTRK2, TAB3, VDAC1,
LMNB2, SERPINA12, AGRN, RPL13A, SUMO1, FCRLA, VIPR2, CCNA2, CYSLTR1, IFITM1, NOTCH3, LPA, P4HA2, MC3R, STXBP2, GDF6, HK2, MMP19, MPPE1, E2F1, PDE5A, PIK3R1, STX11, TDO2, RGS1,
CYTL1, GAK, MYB, F11R, SHC1, ITPR3, PTPN6, DEFB1, EPCAM, PRKN, ACKR3, CDKN1B, PTN, FDPS, MAPK7, NTF3, TNXB, VTCN1, CARD11, G6PC3, TRPV3, CAMK4, PTGDR, SMAD9, ATF2,
NOTCH4, EIF4EBP1, GLS2, CLEC9A, GPR18, RPLP0, CCNB1, EZR, NLRC5, PSMB10, GLS, GBP1, PPP3CA, DKK4, MC4R, NKX3-2, TFEB, GATA2, ADAM15, PCSK1, YWHAZ, TREX1, IMPDH2, CRY1, BRCA1,
PAEP, OLIG3, PSEN1, CA4, OASL, LIFR, CD248, SCN11A, LAMP2, WNT9A, IFITM3, SLAMF6, SCD, TWIST1, PRKCB, LAIR1, TGFBI, SFRP4, RASGRP1, SMURF2, P2RY6, ILK, PROCR, PTGDS, ORMDL3,
IGFBP1, FCRL5, SOCS2, SREBF2, PPARGC1B, DGCR8, TCF4, ZEB1, GRIN2B, IL5RA, CTSH, PDE4B, BCL2A1, CCL15, ADAM8, P4HA1, ADAR, MGLL, HPGDS, EDNRB, MUC5AC, CBL, SLC5A12, GOLPH3, CCN3,
DDIT4, TXN2, PRSS3, MMEL1, ID2, KIR2DL3, GSDME, USP18, GADD45A, IFNE, MECP2, ACTA2, SDHB, ALDH1A2, SOX4, WIF1, HSPA1A, DIO2, PCSK7, TFPI, CSF2RA, AXIN2, RNF31, LSM2, GGH,
CA6, LYZ, GPR183, HGD, KLRC2, CXCL14, PLA2G1B, STC1, LILRB4, OAS3, H1-0, ZUP1, ITPR1, ID3, ACSL4, MAP1S, CARD16, LIPE, ACLY, MSN, GATA4, ADCYAP1, CA3, FGFR2, SLC46A1,
PNOC, ORAI1, INSM2, TOLLIP, CARMIL1, MAP1B, MSR1, PXK, LTC4S, GDF11, YAP1, FCN3, DDR1, AGTR2, IKZF2, TRAT1, BDKRB1, CHAT, CPA3, HTR2A, LY6E, SLAMF7, GABARAPL1, PRKDC, F10,
MFN2, OSTF1, NEFL, AFP, RBP4, PRPS1, SMURF1, RAPGEF3, DNM1L, MAP1LC3A, HNRNPA2B1, GHR, RAB5A, TARS3, SUCO, INHBA, ZBTB16, CH25H, TARS1, AMPD2, SPAM1, FPGS, DUSP2, CEL, CPT1A,
ADGRE2, DRD2, DNAJB1, SLC17A4, UBA1, APOM, SIRT7, SEMA4A, LPP, CFL2, CEMIP, F2RL1, PTGES3, PSTPIP2, MX2, ALDH16A1, TCHH, PPP1CA, SLC2A2, HTR1A, PSMD5, IGFBP2, AMPD3, SFRP2, FASN,
MMP25, MCF2L, ACTA1, ROCK2, CD177, CLOCK, CD5L, WDR11, WDR1, SCX, PDCD4, NLRP7, S1PR4, DKK3, PRDX1, CHST11, ALPK1, LGALS8, MKX, GH1, EIF4E, HDAC11, SLC2A3, MS4A2, WWP2,
LPIN2, BMPR1A, PPP1R3A, MTR, BDKRB2, UCMA, OTULIN, ENTPD8, ABCC2, CDK5, SRGN, FCER1A, CD3G, NKG7, ADAMTS8, S100A10, TFR2, TIA1, CAST, CA9, HJV, YBX3, FGR, CLCN7, BMP3,
TCF7L2, SLC35A2, PADI1, SLC3A2, AMH, RNASE3, NAAA, LRRK2, NELL1, TARS2, PDGFA, GAL, AOX1, ADAMTS15, UGT1A6, PYDC1, COL6A3, TUG1, APOA2, HRAS, NLRP2, MMP23B, TGFBR3, CTH, MDK,
PVR, TICAM1, SLC26A3, PTPRN, SLC22A7, IRF2, DST, PHGDH, CLEC12A, EEF1A1, XYLT1, PLIN1, CHRD, YBX1, PNMA3, CRLF2, ATG3, PIWIL1, S100A11, BRD2, COL12A1, SNAI2, PIWIL4, HNF1A, ALDH2,
MMP11, PSIP1, CYP3A5, AQP3, HCRT, TSBP1, ADK, COL4A1, ID1, DEFA1B, IKZF4, RPS6KA1, EIF2AK4, AARS1, EFEMP1, P4HB, CYP1B1, SLC26A2, RDX, C1QC, LAT, PCSK6, EREG, GPBAR1, BHLHE40,
PDE4D, FGA, PRDX2, RAF1, LGALS4, PPP3R1, CLDN2, FCER2, SMPD1, DDX53, ABCC1, UBE2N, NRAS, RPS6KB2, CLSTN2, GAST, TPI1, NT5C1A, KRT10, EGLN1, GTPBP1, PPIB, CPA4, RARA, AP1S3,
P2RY14, DPP9, LRTOMT, PTCH1, EPYC, PIAS3, TTN, RICTOR, LAPTM4A, EPHB4, GBP5, ENTPD3, PTGIR, CD82, PAX7, MATK, PFN1, S100A6, DLAT, CASP6, BMX, GCLM, GABARAPL2, TMSB4X, ELF3,
ALDH18A1, MMP17, KAT5, HLA-DQB2, ADORA1, STAB1, GSTM2, ESRRA, HLA-F, NR4A3, RXRA, MUC2, CRYZ, ESAM, PRPS1L1, GNA12, KRT16, GPNMB, PMAIP1, RAC1, NUCLEOLIN, ELMO1, SP100, SFTPC, GFI1,
IGFBP7, TSC2, RNASE2, MPL, CDKN3, HNRNPD, TUBB, SDC3, UQCC1, CCNA1, PENK, NCOR1, UGT1A4, CDK9, TET1, SP3, SPTAN1, CS, PRKD1, KRT14, COPA, FFAR1, TRIM25, RAMP1, SDCBP,
NPHS1, TTC4, MC1R, HNRNPDL, ADRB3, LPCAT3, LRRC32, TRIM24, KLK1, SLC11A2, GDF7, DOCK2, STAB2, GBP2, FAT1, CAMLG, AGRP, ALOX12, ADCY10, RASA1, NFKBID, YIPF1, GP2, GZMM, DPP8,
TRAPPC2, ITPA, ANG, NUBP2, ASIC2, CERT1, EBF1, ANGPTL2, CA12, SORT1, CCN5, HLA-DOA, HAS3, CHGA, PRKCZ, PROS1, FOXM1, CAMK2G, SIGLEC9, TXNDC9, AQP1, GSTP1, HMGA2, PNPLA2, RBCK1,
XPO5, LGALS1, LYST, UGT1A1, PEPD, DUSP6, BMPR1B, FKBP1A, PCDHGA12, WNT7B, FBN2, KYNU, IRS2, UGT1A7, HTT, SYVN1, PTGIS, PANX3, SPIB, MRGPRX2, SIRT5, HCLS1, LBR, CILP2, UGT1A10,
OCA2, ENO2, FOLH1, MAP2K7, CRY2, SEPSECS, RSPO2, CD160, DEK, HCST, ATG14, IDH1, PDK4, NTSR1, MSX2, CEACAM1, EBI3, CASP2, CALCA, H2AX, GLRX, NLRX1, ACVR1B, TXNRD2, COL14A1,
COL5A2, NID1, DOCK8, SERPINE2, JAG2, EPHA2, PLOD2, CSH2, IDH2, SRF, SLC12A3, EXT1, SEMA7A, C1QTNF6, H2BC5, ITGA6, IGLL5, CALCRL, POLDIP3, SIRT4, C1QTNF3, RPS6KA3, LCAT, GPR15, PDIA3,
INHBC, H2BC15, FTL, NAA25, HDAC7, TRPV5, TRPV6, RAPGEF4, TRPM7, JAM3, CUL3, NTF4, TXK, FBXL19, LRCH1, SRSF1, PLD4, ACVR2A, CD180, UGT1A8, PELI1, ITCH, LY9, PREP, CLEC4D,
RAD51B, ACVR2B, WDFY4, LOXL2, ARID5A, PMEL, BCAN, P2RY11, TOP1, ENTPD2, TMEM201, HBB, EGR3, AQP5, CSF2RB, SLC22A5, DOT1L, HTRA2, POU2AF1, AKT3, LILRA6, PDGFC, KRT18, TRIAP1, BBC3,
CASP10, ODC1, IFI35, SERPINA4, RBM8A, KDM6A, VAV3, ADAMTS10, ARF6, CSN2, GPER1, CCL16, CTTN, PTAFR, IL22RA2, COL4A2, DEFA1, EEF2, KDM1A, TCIRG1, ANXA6, KHK, AGFG1, REG3A, PTPN12,
ZNF7, DES, GIP, KIR2DL4, PITRM1, SLC16A3, DNAL1, DMD, BST1, DYNLT1, FGB, SLC5A8, VASP, CFI, UGDH, HDAC8, PPAN-P2RY11, LILRA2, NFATC3, RHEB, ATG13, TXNRD3, GIT1, GRP, PARK7,
TNNT2, BATF3, ILF3, HLA-DMB, AARS2, B4GALT1, TARDBP, TIE1, CPB2, ADRB1, PPIF, HDAC5, YTHDF2, RNASEL, MYH6, CCL4L2, COPS5, NUP210, IGFBP4, APOL1, LTBP1, UGT2B7, TRPC5, WNT3, ADGRE5,
RPS6, IL9R, RHOB, CFHR1, ERBB3, SUMO4, BTRC, CCR4, CYP7A1, IGFBP6, ITIH1, TRPC1, KRT1, ECM1, FABP5, FABP2, VIL1, ABCG5, NPM1, SLC2A5, GSK3A, TRPC6, SLC6A3, GNL3, COG6,
LGMN, BBOX1, LGALS3BP, GH2, WNT11, EEA1, ZFP36L2, IER3, RB1CC1, SAE1, ADAMTS16, CYP17A1, ATXN2, HEY1, H2BC4, PIKFYVE, ST14, NR1H3, MIA, GRAP2, SESN2, PDLIM7, NUCB2, IL13RA2, CLCF1,
CAPN2, PRRX1, GCK, CAMKK2, MRPS7, EPOR, COL8A1, TXLNA, HLA-DOB, CIRBP, TAPBP, ADAM9, RORB, EIF5B, MYF5, GAP43, ACVRL1, TNIP3, COL4A3, ETS2, CD300C, DDT, TF, ADAMTS17, FBLN1,
HTR3A, NCOR2, RNASET2, COL27A1, THNSL2, MFN1, RALA, PRDX5, MAP3K1, HDC, ADGRG6, ITGA10, PRSS1, HABP2, NECTIN2, ZEB2, ADAMTS6, RAB11A, MAG, MYH11, ZMIZ1, PSEN2, SYNGR1, LILRB3, RNASEH2A,
FOXP1, DLG4, SLC15A4, ACO1, GRM5, CSH1, MAZ, SEMA3C, CA5A, PFKM, CYP2C18, SLCO2A1, ACOX1, FZD1, DVL1, ADORA2B, SELENOP, HIF3A, LGR5, IVL, NPPC, CAPN1, TAGLN, MARCO, ITGB7,
RNASEH2C, SCT, SLC7A5, TK2, XYLT2, CBFB, TYMP, SLCO1A2, KCNJ11, PRDM16, LTBP2, KCNA2, EPX, CHADL, TPSAB1, GLUL, TMEM37, SHARPIN, DLL1, P2RY13, AQP9, METTL14, PLK1, ADAMTS20, SRSF6
